placenta (part 1 of 2)
Mus musculus, Alliance of Genome Resources curated wild-type expression

Identifier: EMAPA:35689
Parent terms: part of female reproductive system
Child terms with annotated genes: decidua (429); spiral artery (5); placenta metrial gland (8)
Aspect: anatomical structure

Genes expressed here (1282):
- Prl5a1 (prolactin family 5, subfamily a, member 1): (TS28, northern) PMID:18662396; (TS28, RNA in situ) PMID:18662396
- Tnf: (TS28, RT-PCR) PMID:8138038; (TS28, RT-PCR); 2 more
- Dock7: (TS28, RT-PCR) PMID:23233200
- Pcdhb15: (TS28, RT-PCR) PMID:19956686
- Csf2ra: (TS28, RT-PCR) PMID:19228596
- Adgrg1 (adhesion G protein-coupled receptor G1): (TS28, western) PMID:18378689
- Trpv5: (TS28, immunohistochemistry) PMID:22407925; (TS28, RT-PCR) PMID:22407925
- Rhobtb3: (TS28, northern) PMID:12426103
- Pcdhga12 (protocadherin gamma subfamily A, 12): (TS28, RT-PCR) PMID:19956686
- Fgfr2: (TS28, RT-PCR) PMID:19228596
- Ptprc: (TS28, immunohistochemistry) PMID:8182339
- Cd4: (TS28, RT-PCR)
- Gzmf: (TS28, RT-PCR) PMID:19228596
- Ptger2: (TS28, RT-PCR)
- Bnip3 (BCL2/adenovirus E1B interacting protein 3): (TS28, RT-PCR) PMID:20926767
- Hoxa2: (TS28, RT-PCR)
- Grn: (TS28, western) PMID:32945448; (TS28, RNA in situ) PMID:12889069
- H19: (TS28, northern) PMID:15199123; (TS28, northern) PMID:11923202; 13 more
- Itga3: (TS28, RT-PCR)
- Becn2: (TS28, RT-PCR) PMID:23954414
- Sod1: (TS28, western) PMID:18716442
- Hoxd4 (homeobox D4): (TS28, RT-PCR)
- Fap: (TS28, RT-PCR) PMID:9139873
- Prl3b1: (TS28, RNA in situ) PMID:18662396; (TS28, RT-PCR) PMID:40617958; 1 more
- Rftn2: (TS28, RT-PCR) PMID:36831280
- Csf1r: (TS28, RNA in situ) PMID:7669676; (TS28, RT-PCR) PMID:20504948
- Dkkl1: (TS28, RT-PCR) PMID:19596312
- Mnat1: (TS28, RT-PCR)
- Cry1 (cryptochrome circadian regulator 1): (TS28, RT-PCR) PMID:20450826
- Suv39h1: (TS28, northern) PMID:11094092
- Psg16: (TS28, RT-PCR) PMID:8618851
- Penk (preproenkephalin): (TS28, RT-PCR)
- Serpinb5: (TS28, RT-PCR)
- Pdpk1: (TS28, western) PMID:26764350; (TS28, RT-PCR) PMID:30718289
- Cd8b1: (TS28, RT-PCR)
- Dvl2: (TS28, RT-PCR)
- Tsc2: (TS28, western) PMID:12783884
- Slc2a1: (TS28, western) PMID:10199793; (TS28, RT-PCR); 3 more
- Fbp2: (TS28, RT-PCR)
- Bbc3: (TS28, RT-PCR) PMID:30718289
- Ccr5: (TS28, RT-PCR)
- Tfap2c: (TS28, immunohistochemistry) PMID:31067460; (TS28, RNA in situ) PMID:10727869; 1 more
- Nbas: (TS28, RT-PCR) PMID:26025256
- Cftr (CF transmembrane conductance regulator): (TS28, RT-PCR)
- Kpna2: (TS28, RT-PCR)
- Magel2 (MAGE family member L2): (TS28, RT-PCR); (TS28, RT-PCR) PMID:10556298
- Ovol2: (TS28, RT-PCR) PMID:30718289
- Vav2: (TS28, northern) PMID:8710375; (TS28, RT-PCR)
- Bmp1: (TS28, RNA in situ) PMID:7798260
- H2-T13: (TS28, RT-PCR) PMID:8952960
- Gprc5b: (TS28, RT-PCR) PMID:17652913; (TS28, immunohistochemistry) PMID:17652913
- Slc38a1: (TS28, RT-PCR) PMID:31570606; (TS28, RT-PCR) PMID:18845627
- Timp4: (TS28, RT-PCR) PMID:11988080
- Csf1: (TS28, RT-PCR) PMID:20504948
- Ptgir: (TS28, RT-PCR)
- Mib1: (TS28, northern) PMID:16061358
- Tal1: (TS28, RT-PCR) PMID:14507780
- Cpz: (TS28, immunohistochemistry) PMID:11287206
- Mid1 (midline 1): (TS28, RT-PCR) PMID:19228596
- Cited1: (TS28, northern) PMID:9533950; (TS28, western) PMID:12504852
- Acta1: (TS28, RT-PCR)
- Atf3: (TS28, RT-PCR)
- Pvalb: (TS28, RT-PCR)
- Pon3: (TS28, RT-PCR); (TS28, RT-PCR) PMID:12840045
- Plrg1: (TS28, northern) PMID:19307306
- Pfpl: (TS28, northern) PMID:10885754
- Nek6: (TS28, northern) PMID:10964517
- Magee1: (TS28, RT-PCR)
- Map4k1: (TS28, northern) PMID:9003777
- Hoxa7 (homeobox A7): (TS28, RT-PCR)
- Hectd1: (TS28, knock-in reporter) PMID:31301385; (TS28, knock-in reporter) PMID:17442300
- Hadh: (TS28, RT-PCR)
- Sem1: (TS28, RT-PCR)
- Kcnq1ot1: (TS28, RT-PCR) PMID:15640248; (TS28, RT-PCR) PMID:15516932; 1 more
- Sucla2: (TS28, knock-in reporter) PMID:24271779
- Hc: (TS28, RT-PCR) PMID:8138038
- H2-T5: (TS28, RT-PCR) PMID:18416856
- Mtor: (TS28, western) PMID:26764350
- Tpbpa: (TS28, immunohistochemistry) PMID:10495277; (TS28, RT-PCR) PMID:30718289; 14 more
- Ntan1: (TS28, RT-PCR)
- Shmt2: (TS28, western) PMID:29323231
- Fgfbp1: (TS28, northern) PMID:9178765
- Tcf3: (TS28, northern) PMID:12200424
- Xpr1: (TS28, RT-PCR) PMID:31498925
- Brk1: (TS28, northern) PMID:20861187
- Scin: (TS28, western) PMID:9819354
- Dgcr2: (TS28, RT-PCR)
- Zmym3: (TS28, RT-PCR) PMID:10662551
- Cd2: (TS28, RT-PCR)
- Smarca1: (TS28, northern) PMID:11359880
- Gdi1: (TS28, northern) PMID:7543319
- Prl2c3: (TS28, northern) PMID:18662396; (TS28, RNA in situ) PMID:18662396
- Tcof1: (TS28, RT-PCR) PMID:9158147
- Kcnq1: (TS28, RT-PCR) PMID:9584186; (TS28, RT-PCR) PMID:15516932; 2 more
- Cyp27b1: (TS28, RT-PCR) PMID:23895994
- Prl3d1: (TS28, northern) PMID:20837524; (TS28, northern) PMID:7508931; 8 more
- Tnfrsf26: (TS28, RT-PCR) PMID:22595876
- Il1a: (TS28, RT-PCR) PMID:8138038
- Per2: (TS28, RT-PCR) PMID:20450826
- Ptbp1: (TS28, western) PMID:27791185
- Gzmc: (TS28, RT-PCR) PMID:19228596
- Kcnab2: (TS28, RT-PCR)
- Prkci: (TS28, RNA in situ) PMID:16931174
- Kitl: (TS28, RT-PCR) PMID:20980401
- Ctsj (cathepsin J): (TS28, northern) PMID:10903127; (TS28, northern) PMID:11829493; 1 more
- Stab1: (TS28, RNA in situ) PMID:15907457
- Oprl1: (TS28, RT-PCR)
- Eno3: (TS28, RT-PCR)
- Raet1c: (TS28, northern) PMID:8882725
- Pml: (TS28, RT-PCR)
- Gabpa: (TS28, northern) PMID:15656975; (TS28, RT-PCR) PMID:15656975
- Zfat: (TS28, knock-in reporter) PMID:30106088
- Aurkb (aurora kinase B): (TS28, RT-PCR)
- Rnase1 (ribonuclease, RNase A family, 1 (pancreatic)): (TS28, RT-PCR)
- Fgf1 (fibroblast growth factor 1): (TS28, northern) PMID:2318343
- Prl3d2: (TS28, RNA in situ) PMID:18662396; (TS28, northern) PMID:18662396
- Meioc: (TS28, RT-PCR) PMID:26742488
- Pcdha: (TS28, RT-PCR) PMID:19956686
- Gad1: (TS28, RT-PCR)
- Pcdhg: (TS28, RT-PCR) PMID:19956686
- Ghr (growth hormone receptor): (TS28, northern) PMID:7789316; (TS28, RT-PCR); 1 more
- Cyp26a1: (TS28, RT-PCR) PMID:18093970
- Xlr3a: (TS28, RT-PCR) PMID:15908953
- Yaf2: (TS28, RT-PCR) PMID:14557078
- Mmp1b: (TS28, RT-PCR) PMID:11113146
- Sqstm1: (TS28, RT-PCR)
- Marveld1: (TS28, immunohistochemistry) PMID:28708243; (TS28, RT-PCR) PMID:28708243
- Airn: (TS28, RT-PCR) PMID:20168089
- Drd4: (TS28, RT-PCR)
- Bad: (TS28, RT-PCR)
- Smarca5: (TS28, northern) PMID:11359880
- Dag1: (TS28, RT-PCR); (TS28, RT-PCR) PMID:8872465
- Sox7: (TS28, RT-PCR)
- Yy2: (TS28, western) PMID:27791185
- Prl2a1: (TS28, northern) PMID:18662396; (TS28, RNA in situ) PMID:18662396
- Ccr2: (TS28, RT-PCR)
- Apob: (TS28, RT-PCR) PMID:10553000; (TS28, RNase protection) PMID:10553000
- Slc1a1: (TS28, RT-PCR)
- Prl4a1: (TS28, northern) PMID:9389542; (TS28, northern) PMID:18662396; 1 more
- Map2k6: (TS28, RT-PCR)
- Gstt2: (TS28, RT-PCR)
- Cfi: (TS28, RT-PCR)
- Gal: (TS28, RT-PCR)
- Hras: (TS28, RT-PCR) PMID:12589428
- Wt1: (TS28, RT-PCR) PMID:19956686
- Hbb-y: (TS28, RT-PCR) PMID:18583422
- Ak2: (TS28, RT-PCR)
- Cts3: (TS28, northern) PMID:11829493
- Mdm2: (TS28, RT-PCR)
- Cck: (TS28, RT-PCR)
- Nap1l5: (TS28, RT-PCR) PMID:20168089
- Il10rb: (TS28, northern) PMID:12584606
- Tnfrsf1a: (TS28, RNA in situ) PMID:21153132; (TS28, northern) PMID:21153132; 2 more
- Hsd17b4: (TS28, northern) PMID:9224647
- Cd7: (TS28, RT-PCR)
- Rhod: (TS28, RT-PCR)
- Elf3: (TS28, northern) PMID:9395241
- Flt4: (TS28, RNase protection) PMID:7724599; (TS28, RNA in situ) PMID:7724599; 1 more
- Srms: (TS28, RT-PCR)
- Kmt5b: (TS28, northern) PMID:18676810
- Plk4: (TS28, RT-PCR)
- Bcl2 (B cell leukemia/lymphoma 2): (TS28, RT-PCR) PMID:30718289; (TS28, RT-PCR); 1 more
- Hspa1l: (TS28, RT-PCR)
- Slitrk5: (TS28, northern) PMID:14550773
- Myl4: (TS28, RT-PCR)
- Lbr: (TS28, northern) PMID:18621876
- Slc16a1: (TS28, RT-PCR) PMID:30718289
- Cask: (TS28, RT-PCR) PMID:23233200
- Ngf: (TS28, RT-PCR)
- Mmp14: (TS28, northern) PMID:9648071
- Hsd3b1: (TS28, RT-PCR) PMID:9075693
- Slc37a4: (TS28, northern) PMID:9822626
- Slc22a3 (solute carrier family 22 (organic cation transporter), member 3): (TS28, northern) PMID:9933568; (TS28, northern) PMID:11641723; 1 more
- Mpg: (TS28, RT-PCR) PMID:11062720
- Gjb3: (TS28, immunohistochemistry) PMID:19228596; (TS28, RT-PCR) PMID:19228596; 2 more
- Fn1: (TS28, immunohistochemistry) PMID:8937746
- Itga6: (TS28, RT-PCR)
- Hoxa6: (TS28, RT-PCR)
- Ltbr (lymphotoxin B receptor): (TS28, RT-PCR)
- Fpgs: (TS28, RT-PCR)
- Casr: (TS28, RT-PCR) PMID:23895994
- Ddx3x: (TS28, RT-PCR)
- Ppm1g: (TS28, RT-PCR)
- Fos (Fos proto-oncogene, AP-1 transcription factor subunit): (TS28, immunohistochemistry) PMID:20926767; (TS28, RT-PCR) PMID:20926767; 3 more
- Slc6a6: (TS28, RT-PCR) PMID:17153590
- Bcl2l2: (TS28, RT-PCR)
- Tjp1: (TS28, RT-PCR)
- Wnt3a: (TS28, RT-PCR)
- Fabp6: (TS28, RT-PCR)
- Dlk1: (TS28, northern) PMID:23059197; (TS28, RT-PCR) PMID:10950864; 2 more
- Ppox: (TS28, RT-PCR)
- Slc19a1: (TS28, immunohistochemistry) PMID:12887734; (TS28, RNA in situ) PMID:12887734
- Lasp1 (LIM and SH3 protein 1): (TS28, northern) PMID:9511759
- Pafah1b2: (TS28, RT-PCR)
- Ywhah (tyrosine 3-monooxygenase/tryptophan 5-monooxygenase activation protein, eta polypeptide): (TS28, RT-PCR)
- Mki67 (antigen identified by monoclonal antibody Ki 67): (TS28, immunohistochemistry) PMID:24868594
- Dnmt3b: (TS28, northern) PMID:12801642
- Cd99: (TS28, northern) PMID:15978751
- Srsf2 (serine and arginine-rich splicing factor 2): (TS28, northern) PMID:11101696
- Sstr4: (TS28, RT-PCR)
- H2-D1: (TS28, RT-PCR) PMID:18416856; (TS28, RT-PCR)
- Ifna7: (TS28, northern) PMID:7925651; (TS28, RNA in situ) PMID:7925651; 1 more
- Adora1: (TS28, RT-PCR)
- Rpsa: (TS28, RT-PCR)
- Mbnl3: (TS28, northern) PMID:12915312; (TS28, western) PMID:35476669
- Eef1a1: (TS28, RT-PCR)
- Eif3e: (TS28, northern) PMID:7853537
- Mmp2: (TS28, northern) PMID:10090151
- Slc30a4 (solute carrier family 30 (zinc transporter), member 4): (TS28, RT-PCR) PMID:12671064
- Wnt2: (TS28, RNA in situ) PMID:18364260; (TS28, RNA in situ) PMID:8951051; 1 more
- Igf2os: (TS28, northern) PMID:8398118
- Sulf2: (TS28, RNA in situ) PMID:17116694
- Igf2r: (TS28, RT-PCR); (TS28, RT-PCR) PMID:20168089; 1 more
- St14: (TS28, western) PMID:27385010
- Itga5: (TS28, RT-PCR)
- Grb10: (TS28, RNA in situ) PMID:9448292; (TS28, RT-PCR) PMID:23085235
- Usp2: (TS28, immunohistochemistry) PMID:14686789
- Sox4: (TS28, RT-PCR)
- Tubb5: (TS28, RT-PCR)
- Slc11a1: (TS28, RT-PCR)
- Dvl3: (TS28, RT-PCR)
- Brpf1: (TS28, knock-in reporter) PMID:24646517
- Patz1: (TS28, northern) PMID:10669750
- Tgfb2: (TS28, northern) PMID:2375595; (TS28, northern) PMID:2797004
- Sox11: (TS28, RT-PCR)
- Vhl: (TS28, RNA in situ) PMID:9931330; (TS28, RNA in situ) PMID:9256442
- Hoxb6: (TS28, RT-PCR)
- Pkia: (TS28, RT-PCR)
- Macrod2 (mono-ADP ribosylhydrolase 2): (TS28, RT-PCR) PMID:30619475
- Tgfa: (TS28, RT-PCR)
- Zrsr2-ps1 (zinc finger (CCCH type), RNA binding motif and serine/arginine rich 2, pseudogene 1): (TS28, RT-PCR) PMID:18039842
- Rida: (TS28, RT-PCR)
- Hsd11b2: (TS28, RT-PCR) PMID:22919064; (TS28, western) PMID:22919064
- Prl8a9: (TS28, RNA in situ) PMID:18662396; (TS28, northern) PMID:10965907; 1 more
- Fgf5: (TS28, northern) PMID:2318343
- Sox5: (TS28, RT-PCR)
- Raf1: (TS28, northern) PMID:1690378; (TS28, western) PMID:26764350
- Smc2: (TS28, RT-PCR)
- Xlr4b: (TS28, RT-PCR) PMID:15908953
- H2-T22: (TS28, RT-PCR) PMID:18416856
- Cdh4 (cadherin 4): (TS28, northern) PMID:8247017
- Clgn: (TS28, RT-PCR)
- Aqp9: (TS28, RT-PCR) PMID:32542408; (TS28, RT-PCR) PMID:26847765; 3 more
- Eef1b2: (TS28, RT-PCR) PMID:24589776
- Tfpi2: (TS28, northern) PMID:8945635; (TS28, RT-PCR) PMID:18480470; 1 more
- Scn11a: (TS28, RNA in situ) PMID:10623609
- Dync1h1: (TS28, RT-PCR) PMID:16309881
- Duox2: (TS28, RT-PCR) PMID:12671064
- Pou4f1: (TS28, RNase protection) PMID:7904822
- Serpine1: (TS28, northern) PMID:11641723
- Stra6: (TS28, RNA in situ) PMID:9203140; (TS28, RT-PCR) PMID:18093970
- Oaz1 (ornithine decarboxylase antizyme 1): (TS28, RT-PCR); (TS28, RT-PCR) PMID:18583422
- Sult1e1: (TS28, RNA in situ) PMID:15685171; (TS28, northern) PMID:15685171; 1 more
- Tpbpb: (TS28, northern) PMID:11829493
- Kcnk1: (TS28, RT-PCR) PMID:9559671
- Slc43a3: (TS28, RNA in situ) PMID:11704567
- Rgl2: (TS28, RT-PCR)
- Lgals3bp: (TS28, RT-PCR)
- Cd99l2: (TS28, northern) PMID:12706889
- Rad21: (TS28, RT-PCR)
- Ddah1: (TS28, immunohistochemistry) PMID:19757398
- Gsn (gelsolin): (TS28, western) PMID:9819354
- Man1a2: (TS28, northern) PMID:17121831
- Prl6a1: (TS28, RT-PCR) PMID:18662396; (TS28, northern) PMID:18662396; 2 more
- Usp42: (TS28, northern) PMID:16904385
- Hesx1 (homeobox gene expressed in ES cells): (TS28, northern) PMID:8565852
- Frk: (TS28, northern) PMID:7733928; (TS28, RT-PCR)
- Mbnl1: (TS28, northern) PMID:12915312
- Vwf: (TS28, immunohistochemistry) PMID:8179996
- Cts7: (TS28, RNA in situ) PMID:10885754; (TS28, northern) PMID:11829493; 1 more
- Nat2: (TS28, RT-PCR) PMID:9929513
- Map2k2: (TS28, RNA in situ) PMID:10209122
- Lamb1: (TS28, northern) PMID:8359228
- Pnn (pinin): (TS28, northern) PMID:16427813
- Gzmd: (TS28, RT-PCR) PMID:19228596
- Fgf9: (TS28, RT-PCR)
- C1ql3: (TS28, RT-PCR) PMID:21378161
- Prl7b1: (TS28, RNA in situ) PMID:18662396; (TS28, northern) PMID:18662396
- Hsp90ab1: (TS28, RNA in situ) PMID:10654595
- Rnf24: (TS28, RT-PCR) PMID:36831280
- Ache: (TS28, RT-PCR)
- Il4 (interleukin 4): (TS28, RT-PCR) PMID:8626013
- Esam (endothelial cell-specific adhesion molecule): (TS28, RNA in situ) PMID:11279107
- Prkcd: (TS28, RT-PCR)
- Rhox4b: (TS28, RT-PCR) PMID:14648851
- Zfp106 (zinc finger protein 106): (TS28, northern) PMID:27418600
- Sparc: (TS28, northern) PMID:3384223; (TS28, northern) PMID:3339096; 1 more
- Tac2: (TS28, RT-PCR)
- Tkt: (TS28, RT-PCR)
- Tfrc: (TS28, immunohistochemistry) PMID:26952984; (TS28, western) PMID:26952984
- Calr: (TS28, western) PMID:3513762; (TS28, immunohistochemistry) PMID:3513762; 2 more
- Bhlhe40 (basic helix-loop-helix family, member e40): (TS28, RT-PCR) PMID:28067313
- Prl: (TS28, western) PMID:9152629; (TS28, RT-PCR) PMID:9152629
- Mapk1: (TS28, western) PMID:26764350; (TS28, western) PMID:14622137; 2 more
- Spata6: (TS28, northern) PMID:12771232
- Map3k1: (TS28, RT-PCR)
- Fasl: (TS28, RT-PCR) PMID:9126971; (TS28, RT-PCR); 2 more
- B3gnt5: (TS28, northern) PMID:11384981
- Tpo: (TS28, RT-PCR) PMID:20980401
- Usp10: (TS28, RT-PCR)
- Fbln5: (TS28, RNA in situ) PMID:10428823
- H2-Q6: (TS28, RT-PCR) PMID:18416856
- Hoxa10: (TS28, RT-PCR)
- H2-Q2: (TS28, RT-PCR) PMID:18416856
- Cd59a (CD59a antigen): (TS28, immunohistochemistry) PMID:11471050
- Nr6a1: (TS28, RT-PCR) PMID:30718289; (TS28, RNA in situ) PMID:9323461
- Sstr2: (TS28, RT-PCR)
- Il6: (TS28, RT-PCR) PMID:20980401; (TS28, RT-PCR) PMID:8138038
- Qpct: (TS28, RT-PCR) PMID:26447138
- Nr3c1: (TS28, RT-PCR) PMID:22919064
- Glg1: (TS28, northern) PMID:20023171
- Chuk: (TS28, RT-PCR)
- Prss8 (serine protease 8 (prostasin)): (TS28, western) PMID:27385010
- Stat2: (TS28, western) PMID:26764350
- Rora (RAR-related orphan receptor alpha): (TS28, RT-PCR)
- Cd22: (TS28, RT-PCR)
- Rtcb: (TS28, RT-PCR) PMID:20510672; (TS28, western) PMID:20510672
- Epas1: (TS28, RNA in situ) PMID:9545558; (TS28, RT-PCR) PMID:30718289
- Camk2a: (TS28, RT-PCR)
- Fkbp5: (TS28, RT-PCR)
- Bid (BH3 interacting domain death agonist): (TS28, RT-PCR)
- Ddx11: (TS28, RNA in situ) PMID:22678773
- Rbfox1: (TS28, immunohistochemistry) PMID:11471052
- Zfp36l1: (TS28, northern) PMID:26952984; (TS28, RT-PCR)
- Mib2: (TS28, northern) PMID:17987667
- Ptprb: (TS28, RNA in situ) PMID:10557082
- Mttp: (TS28, RT-PCR) PMID:10553000
- Hephl1: (TS28, immunohistochemistry) PMID:20685892; (TS28, RT-PCR) PMID:20685892
- Pecam1: (TS28, western) PMID:32945448; (TS28, western) PMID:41015105; 8 more
- Hmox1: (TS28, northern) PMID:15081633
- Kit: (TS28, immunohistochemistry) PMID:27389484; (TS28, northern) PMID:1713863
- Ezh2: (TS28, RT-PCR) PMID:8861097; (TS28, RT-PCR); 2 more
- Cyp11a1 (cytochrome P450, family 11, subfamily a, polypeptide 1): (TS28, northern) PMID:7479914
- Hspa4l: (TS28, RT-PCR)
- Rock2 (Rho-associated coiled-coil containing protein kinase 2): (TS28, northern) PMID:8772201
- Bcl2l1 (BCL2-like 1): (TS28, RT-PCR)
- Pou2af1: (TS28, RT-PCR)
- Asb4: (TS28, RT-PCR) PMID:20168089; (TS28, RT-PCR) PMID:18480470; 1 more
- Grb2: (TS28, RNA in situ) PMID:7689150; (TS28, RT-PCR); 1 more
- Cnbp: (TS28, RT-PCR)
- Pkd1: (TS28, RNA in situ) PMID:10213389
- En2: (TS28, northern) PMID:2892757; (TS28, RT-PCR)
- Itga7: (TS28, RT-PCR)
- Stat5b: (TS28, western) PMID:26764350; (TS28, RT-PCR)
- Klf6: (TS28, northern) PMID:10570007
- Rhobtb2: (TS28, northern) PMID:12426103
- Pepf: (TS28, northern) PMID:11566730; (TS28, RNA in situ) PMID:11566730
- Crtap: (TS28, northern) PMID:10429950
- Cdh5: (TS28, immunohistochemistry) PMID:25995324; (TS28, RT-PCR) PMID:16287860; 1 more
- Htr1f: (TS28, RT-PCR)
- Selenop: (TS28, northern) PMID:7716129; (TS28, RT-PCR) PMID:18956332
- Bak1: (TS28, RT-PCR)
- Col4a1: (TS28, northern) PMID:8359228; (TS28, RT-PCR)
- Hand2os1: (TS28, northern) PMID:27783597
- Tpsab1: (TS28, RT-PCR)
- Ceacam1 (CEA cell adhesion molecule 1): (TS28, northern) PMID:2133556; (TS28, immunohistochemistry) PMID:8896983
- Fabp3: (TS28, RT-PCR)
- Dgat1: (TS28, RT-PCR) PMID:14668353
- Hsd3b6: (TS28, RT-PCR) PMID:18583422; (TS28, RT-PCR) PMID:9075693
- Cdc73: (TS28, RT-PCR) PMID:18212049
- Src: (TS28, RT-PCR); (TS28, western) PMID:26764350
- Csf2: (TS28, RT-PCR) PMID:19228596; (TS28, RT-PCR) PMID:20980401
- Brca2: (TS28, RT-PCR)
- Drp2: (TS28, RT-PCR)
- Pax8: (TS28, RNase protection) PMID:8413205
- Smarcad1: (TS28, RNA in situ) PMID:1489724
- Ptger1: (TS28, RT-PCR)
- Hbegf (heparin-binding EGF-like growth factor): (TS28, immunohistochemistry) PMID:26952984
- Cd27: (TS28, RT-PCR)
- Lamb3 (laminin, beta 3): (TS28, RT-PCR)
- Phlda3: (TS28, northern) PMID:10594239; (TS28, RNA in situ) PMID:10594239; 2 more
- Cacnb3: (TS28, RT-PCR)
- Ropn1l: (TS28, RT-PCR) PMID:8842733
- Evl: (TS28, western) PMID:10069337
- Met: (TS28, RT-PCR) PMID:26764350; (TS28, RT-PCR) PMID:30718289; 1 more
- Cd40: (TS28, RT-PCR)
- Cited2: (TS28, RT-PCR) PMID:30718289; (TS28, northern) PMID:9533950
- Opn1sw: (TS28, RT-PCR)
- Mmp1a: (TS28, northern) PMID:11113146; (TS28, RT-PCR) PMID:11113146
- mt-Co1: (TS28, western) PMID:24271779
- Tyro3 (TYRO3 protein tyrosine kinase 3): (TS28, RNase protection) PMID:7857657
- Cyp7b1: (TS28, RT-PCR)
- Ephb3: (TS28, northern) PMID:7478528
- Tet2: (TS28, RT-PCR) PMID:29108636
- Kmt5c: (TS28, northern) PMID:18676810
- Drosha: (TS28, RT-PCR) PMID:12191433
- Smad1: (TS28, RNA in situ) PMID:9566949
- Csad: (TS28, RT-PCR) PMID:17153590
- Hoxb9: (TS28, RT-PCR)
- Myh11: (TS28, RT-PCR)
- Atp6v1c2: (TS28, western) PMID:27368196
- Cd59b: (TS28, immunohistochemistry) PMID:11471050
- Pbx1: (TS28, RT-PCR) PMID:11335119
- Ccne2: (TS28, RT-PCR) PMID:30718289
- Fkbp6: (TS28, RT-PCR) PMID:26025256
- Zdbf2: (TS28, RT-PCR) PMID:24589776
- Tnfrsf22: (TS28, RT-PCR) PMID:22595876; (TS28, RT-PCR) PMID:12102730
- Dhh: (TS28, RT-PCR)
- Ascl2: (TS28, RT-PCR) PMID:21238448; (TS28, RT-PCR) PMID:9584186; 15 more
- Cdkn1b: (TS28, western) PMID:15664414; (TS28, RT-PCR) PMID:15664414
- Per1: (TS28, RT-PCR) PMID:35149920; (TS28, RT-PCR) PMID:20450826
- Bmx: (TS28, RT-PCR) PMID:9373244
- Slc16a10 (solute carrier family 16 (monocarboxylic acid transporters), member 10): (TS28, RT-PCR) PMID:23696569
- Htr1d: (TS28, RT-PCR)
- Trpv6: (TS28, immunohistochemistry) PMID:22407925; (TS28, western) PMID:22407925; 2 more
- Itgb1: (TS28, RT-PCR); (TS28, RT-PCR) PMID:9916011; 1 more
- Itgav: (TS28, RT-PCR) PMID:9916011; (TS28, RT-PCR) PMID:19228596
- Slc6a12: (TS28, RT-PCR)
- Gdi2: (TS28, northern) PMID:7543319
- Pappa2: (TS28, RT-PCR) PMID:21586553; (TS28, RT-PCR) PMID:35486179; 1 more
- Steap3: (TS28, RNA in situ) PMID:16227996
- Cebpz: (TS28, RT-PCR); (TS28, RNA in situ) PMID:8604343
- Pou4f2: (TS28, RNase protection) PMID:7904822
- Prkca: (TS28, RT-PCR)
- Itgb4: (TS28, RT-PCR); (TS28, immunohistochemistry) PMID:28708243
- Ccnd2 (cyclin D2): (TS28, RT-PCR)
- Oaz2: (TS28, RT-PCR) PMID:18583422
- C1qtnf9: (TS28, RT-PCR) PMID:18787108
- Krt5: (TS28, western) PMID:23911870
- Zfp36l3: (TS28, immunohistochemistry) PMID:18367448; (TS28, immunohistochemistry) PMID:26952984; 5 more
- Ncoa6: (TS28, RNA in situ) PMID:10681503; (TS28, RT-PCR) PMID:19228596
- Gcdh (glutaryl-Coenzyme A dehydrogenase): (TS28, RT-PCR)
- Prl7d1: (TS28, RNA in situ) PMID:18662396; (TS28, northern) PMID:18662396
- S100g: (TS28, RT-PCR) PMID:22407925; (TS28, RT-PCR) PMID:23895994; 3 more
- Ceacam10: (TS28, northern) PMID:10985962; (TS28, RNase protection) PMID:7744068
- Pdgfa: (TS28, RNase protection) PMID:2155144; (TS28, western) PMID:7588258; 2 more
- Zic2 (zinc finger protein of the cerebellum 2): (TS28, RT-PCR)
- Ier3: (TS28, RT-PCR) PMID:20926767
- Myc: (TS28, western) PMID:26764350; (TS28, RT-PCR) PMID:26764350; 2 more
- Tgfbr1: (TS28, RT-PCR) PMID:30718289
- Slc67a1: (TS28, northern) PMID:9499412; (TS28, RT-PCR) PMID:15640248
- Ctla2b: (TS28, northern) PMID:11829493
- Tank: (TS28, RT-PCR)
- Slc31a1: (TS28, RNA in situ) PMID:11391004
- Napepld: (TS28, RT-PCR) PMID:20837524
- Tbcb: (TS28, northern) PMID:17217416
- Dsc2: (TS28, RT-PCR)
- Magea6: (TS28, RT-PCR)
- Ndufb11 (NADH:ubiquinone oxidoreductase subunit B11): (TS28, northern) PMID:16962385
- Nr5a1: (TS28, RT-PCR) PMID:7479914
- Gata2: (TS28, RNA in situ) PMID:7720565; (TS28, northern) PMID:7720565; 1 more
- Jup (junction plakoglobin): (TS28, RT-PCR)
- Cdx2: (TS28, RT-PCR); (TS28, RT-PCR) PMID:14648851; 4 more
- Akt1: (TS28, RT-PCR); (TS28, RT-PCR) PMID:30718289; 1 more
- Plau: (TS28, RNA in situ) PMID:10090151; (TS28, RNA in situ) PMID:8179996; 1 more
- Slc34a2: (TS28, RT-PCR) PMID:19233126
- Folr1: (TS28, RNase protection) PMID:9973545
- Ptpn18: (TS28, RT-PCR)
- Stmn2: (TS28, RT-PCR) PMID:1438949
- Clock: (TS28, RT-PCR) PMID:35149920; (TS28, RT-PCR) PMID:20450826
- Sfmbt2: (TS28, northern) PMID:12466296
- Spp1: (TS28, northern) PMID:3339096; (TS28, immunohistochemistry) PMID:40544540; 1 more
- Adora2b (adenosine A2b receptor): (TS28, RT-PCR)
- Ggnbp2: (TS28, western) PMID:26764350; (TS28, RT-PCR) PMID:26764350; 1 more
- Gipc1: (TS28, northern) PMID:15527962
- Psmd7: (TS28, northern) PMID:2824282
- Erg (ETS transcription factor): (TS28, RNA in situ) PMID:10704859
- Cd14: (TS28, RT-PCR)
- Pcdhga2 (protocadherin gamma subfamily A, 2): (TS28, RT-PCR) PMID:19956686
- Cxcl12: (TS28, RT-PCR)
- Egfl7 (EGF-like domain 7): (TS28, RT-PCR) PMID:24751645
- Zfp36l2: (TS28, northern) PMID:26952984; (TS28, northern) PMID:19633199
- Zrsr2: (TS28, RT-PCR)
- Man1a: (TS28, northern) PMID:17121831
- Kcnj2: (TS28, RT-PCR)
- Commd7: (TS28, northern) PMID:12801642
- Adamts1: (TS28, RNase protection) PMID:12049787
- Raet1b: (TS28, northern) PMID:8882725
- Mapk3: (TS28, RT-PCR); (TS28, western) PMID:26764350; 1 more
- Mdk: (TS28, northern) PMID:8537330; (TS28, immunohistochemistry) PMID:8537330
- Notch3: (TS28, RT-PCR)
- Eid1: (TS28, northern) PMID:14585496
- Sat1: (TS28, RT-PCR) PMID:18583422
- Nos3 (nitric oxide synthase 3, endothelial cell): (TS28, RT-PCR); (TS28, RT-PCR) PMID:10333363; 2 more
- Il3: (TS28, RT-PCR) PMID:8138038
- Jak1: (TS28, western) PMID:26764350; (TS28, RT-PCR)
- Hccs: (TS28, RT-PCR)
- Csnk2a1: (TS28, RT-PCR)
- Slc25a37: (TS28, northern) PMID:16511496
- Thbd: (TS28, immunohistochemistry) PMID:12195698; (TS28, immunohistochemistry) PMID:9548583
- Gba1: (TS28, RNA in situ) PMID:11749048
- Lvrn: (TS28, western) PMID:30745494; (TS28, RT-PCR) PMID:30745494
- Duox1: (TS28, RT-PCR) PMID:12671064
- Ccnb1: (TS28, northern) PMID:1280449; (TS28, RT-PCR)
- Ppp2r5c: (TS28, RT-PCR) PMID:16309881
- Hspa5: (TS28, RT-PCR)
- Syna: (TS28, RT-PCR) PMID:21238448; (TS28, RT-PCR) PMID:30718289; 1 more
- Siae: (TS28, northern) PMID:8662838
- Tunar: (TS28, RT-PCR) PMID:37325564
- Nek1: (TS28, western) PMID:25030234
- Ccndbp1: (TS28, RT-PCR)
- Emilin1: (TS28, RNA in situ) PMID:12475644
- Hsph1: (TS28, RT-PCR)
- Ctla2a: (TS28, northern) PMID:11829493
- Fam120b: (TS28, western) PMID:17595322; (TS28, northern) PMID:17595322
- Cdkn1c (cyclin dependent kinase inhibitor 1C): (TS28, RNA in situ) PMID:15888726; (TS28, immunohistochemistry) PMID:19228596; 12 more
- Cpgi5563: (TS28, RT-PCR) PMID:31354981
- Zdbf2linc: (TS28, RT-PCR) PMID:26025256
- Wdfy1: (TS28, RT-PCR) PMID:19228596
- Efs: (TS28, northern) PMID:8570184; (TS28, RT-PCR)
- Dagla: (TS28, RT-PCR) PMID:20837524
- Wnt7a: (TS28, RT-PCR)
- Set: (TS28, northern) PMID:1630450
- Rrbp1: (TS28, northern) PMID:11167022
- Brd2: (TS28, northern) PMID:9811568
- Sobp: (TS28, RT-PCR) PMID:18579736
- Xiap: (TS28, RT-PCR)
- Anpep: (TS28, northern) PMID:17360568
- Nbea: (TS28, RT-PCR) PMID:15071111
- Pnoc: (TS28, RT-PCR)
- Gad2: (TS28, RT-PCR)
- Kcnma1 (potassium large conductance calcium-activated channel, subfamily M, alpha member 1): (TS28, RT-PCR)
- Cep250 (centrosomal protein 250): (TS28, RT-PCR)
- H2-K1: (TS28, RT-PCR) PMID:18416856
- Pbx2: (TS28, RT-PCR) PMID:11335119
- 1600012P17Rik: (TS28, RT-PCR) PMID:35486179
- Prl2b1: (TS28, RNA in situ) PMID:18662396; (TS28, northern) PMID:18662396
- Rtl6: (TS28, RT-PCR) PMID:36162816
- Tmem14c: (TS28, northern) PMID:25157825
- Cecr2: (TS28, RT-PCR) PMID:33354716
- Sox15: (TS28, RT-PCR)
- Elf5: (TS28, northern) PMID:9840936
- Mageb16: (TS28, RT-PCR)
- Ctcf: (TS28, RT-PCR)
- Dact2: (TS28, northern) PMID:16881060
- Plagl1: (TS28, RNA in situ) PMID:15888726; (TS28, RT-PCR) PMID:20168089
- Mtus1: (TS28, RT-PCR) PMID:24288149
- Pdgfrb: (TS28, northern) PMID:7588258; (TS28, RNase protection) PMID:2155144; 1 more
- Il1b: (TS28, RT-PCR) PMID:8138038
- Cd81: (TS28, RT-PCR) PMID:15516932; (TS28, RT-PCR) PMID:18039842; 3 more
- Magea8: (TS28, RT-PCR)
- Wnt11: (TS28, RT-PCR)
- Prl8a2: (TS28, northern) PMID:9389542; (TS28, northern) PMID:18662396
- Aldh1a2: (TS28, RT-PCR) PMID:18093970
- Atp7a: (TS28, northern) PMID:8082762
- Prlr: (TS28, RT-PCR)
- Ralgapa1: (TS28, northern) PMID:12200424
- Slc6a9: (TS28, RT-PCR)
- Mag: (TS28, RT-PCR)
- Slc23a3: (TS28, RT-PCR)
- Tsg101: (TS28, RT-PCR)
- Apoe: (TS28, RT-PCR); (TS28, northern) PMID:7595098; 1 more
- Ccnd1: (TS28, RT-PCR)
- Vasp: (TS28, western) PMID:10069337
- H2-Q10: (TS28, RT-PCR) PMID:18416856
- Cd38: (TS28, RT-PCR)
- Atoh8: (TS28, RNA in situ) PMID:30301918
- Vdac1: (TS28, immunohistochemistry) PMID:17049929
- Oprd1: (TS28, RT-PCR)
- Hnrnpl: (TS28, RT-PCR) PMID:37148985; (TS28, immunohistochemistry) PMID:37148985
- Adcy5: (TS28, RT-PCR)
- Lrpap1: (TS28, northern) PMID:7544347; (TS28, northern) PMID:7595098
- Gapdh: (TS28, immunohistochemistry) PMID:28864008
- Tie1: (TS28, RNA in situ) PMID:7647376
- Jag1: (TS28, northern) PMID:10551863
- Atxn2: (TS28, immunohistochemistry) PMID:11471052
- Osbpl5: (TS28, RT-PCR) PMID:12102730; (TS28, RT-PCR) PMID:21238448; 3 more
- Camk2b (calcium/calmodulin-dependent protein kinase II, beta): (TS28, RT-PCR)
- Slc2a4: (TS28, RT-PCR)
- Ciz1: (TS28, RT-PCR) PMID:22366453
- Cebpa: (TS28, RT-PCR) PMID:30718289
- Esrp2: (TS28, RT-PCR) PMID:23233200
- Lamc1: (TS28, northern) PMID:8359228
- Afg2b: (TS28, RT-PCR) PMID:12671064
- Pafah1b3: (TS28, RT-PCR)
- Abcg1: (TS28, RT-PCR)
- Slc6a13: (TS28, RT-PCR)
- Sox2: (TS28, RT-PCR)
- Rgs12: (TS28, immunohistochemistry) PMID:16145674
- Ada: (TS28, RT-PCR) PMID:16287860; (TS28, RT-PCR); 2 more
- Cdh3: (TS28, western) PMID:3539943; (TS28, northern) PMID:2793940; 1 more
- Gtf2i: (TS28, immunohistochemistry) PMID:20642858
- Thbs1: (TS28, northern) PMID:1371115
- Nf1: (TS28, RT-PCR)
- Mcl1 (myeloid cell leukemia sequence 1): (TS28, RT-PCR)
- Cib1: (TS28, northern) PMID:17975111
- Nek7: (TS28, northern) PMID:10964517
- Eps8l1: (TS28, RT-PCR) PMID:14565974
- Mrpl23: (TS28, northern) PMID:9344651
- Mtrr: (TS28, knock-in reporter) PMID:17369066
- Pthlh: (TS28, RT-PCR) PMID:23895994
- Zim1: (TS28, RT-PCR) PMID:20168089
- Prkar2a: (TS28, RT-PCR)
- Nr2c2: (TS28, RT-PCR)
- Hoxa3: (TS28, RT-PCR)
- Grin2b: (TS28, RT-PCR)
- Nid1: (TS28, northern) PMID:8359228; (TS28, RT-PCR)
- Trbv14 (T cell receptor beta, variable 14): (TS28, RT-PCR)
- Foxf1: (TS28, northern) PMID:9486531
- Psen1: (TS28, RT-PCR)
- Jun: (TS28, RT-PCR) PMID:20926767; (TS28, RT-PCR)
- Aurka: (TS28, northern) PMID:9205101
- Slc2a8: (TS28, northern) PMID:10860996
- Fyn: (TS28, northern) PMID:8570184
- Saa4: (TS28, western) PMID:36211368
- Ccna2: (TS28, RT-PCR) PMID:30718289; (TS28, RT-PCR)
- Nefl: (TS28, RT-PCR)
- Id1: (TS28, RT-PCR); (TS28, RT-PCR) PMID:28067313
- Sox9: (TS28, RT-PCR)
- Comp: (TS28, RT-PCR) PMID:11052496
- Usp8: (TS28, western) PMID:11500497
- Fosl2: (TS28, RT-PCR) PMID:7700631
- Mmp9: (TS28, RT-PCR) PMID:30718289; (TS28, RT-PCR) PMID:16287860
- Laptm4a: (TS28, RT-PCR)
- Cd44: (TS28, RT-PCR)
- Rnf128: (TS28, northern) PMID:12466296
- Mmp21: (TS28, immunohistochemistry) PMID:14691307
- Hsd17b2: (TS28, northern) PMID:9224647
- Mmp11: (TS28, northern) PMID:10090151
- Lpar1 (lysophosphatidic acid receptor 1): (TS28, RT-PCR)
- Pla2g2f: (TS28, RT-PCR) PMID:39738558
- Prkd1 (protein kinase D1): (TS28, RT-PCR)
- Trp53: (TS28, RT-PCR); (TS28, RNA in situ) PMID:1821855
- Stat1: (TS28, western) PMID:26764350; (TS28, RT-PCR)
- Snrpn (small nuclear ribonucleoprotein N): (TS28, RT-PCR) PMID:19293340; (TS28, RT-PCR) PMID:29763474
- Alas2: (TS28, RT-PCR)
- Irs1: (TS28, RT-PCR); (TS28, RT-PCR) PMID:19228596
- Elac2: (TS28, RT-PCR) PMID:36831280
- Tfb2m: (TS28, RT-PCR)
- Kidins220: (TS28, RT-PCR) PMID:26083449
- Mcam (melanoma cell adhesion molecule): (TS28, RT-PCR) PMID:38269113; (TS28, western) PMID:38269113
- Cmklr2: (TS28, RT-PCR) PMID:24589776
- Rplp0: (TS28, RT-PCR) PMID:29763474
- Usp17la: (TS28, RT-PCR)
- Pak4: (TS28, western) PMID:19464366
- Nat1: (TS28, RT-PCR) PMID:9929513
- Atp6v0d1: (TS28, RT-PCR)
- Rtl1: (TS28, northern) PMID:19264764; (TS28, western) PMID:26138477; 3 more
- Braf (B-Raf proto-oncogene, serine/threonine kinase): (TS28, RT-PCR); (TS28, northern) PMID:1690378
- Phf14: (TS28, northern) PMID:22730381
- Gatm: (TS28, northern) PMID:12671064; (TS28, RT-PCR) PMID:12671064
- Mest (mesoderm specific transcript): (TS28, RT-PCR) PMID:23085235; (TS28, RT-PCR) PMID:9601990; 1 more
- Runx1: (TS28, immunohistochemistry) PMID:25995324; (TS28, immunohistochemistry) PMID:27389484; 2 more
- Thbs2: (TS28, northern) PMID:1371115
- Frzb: (TS28, northern) PMID:9178261
- Rps29: (TS28, RT-PCR)
- Osm: (TS28, RT-PCR) PMID:20980401
- Sod3: (TS28, RNA in situ) PMID:21156216
- Ptprk: (TS28, northern) PMID:9510027
- Erbb3: (TS28, RT-PCR)
- Tcf21: (TS28, northern) PMID:9733105
- Srm: (TS28, RT-PCR) PMID:18583422
- Adnp: (TS28, RT-PCR) PMID:12388989
